menins
Homo sapiens, Harmonizome dataset GeneRIF Biological Term Annotations

Set type: biological term
Association: gene-biological term associations from literature-supported statements describing functions of genes
Measurement: association by literature curation

Genes (8):
- GFAP (glial fibrillary acidic protein)
- JUND (JunD proto-oncogene, AP-1 transcription factor subunit)
- KMT2A (lysine methyltransferase 2A)
- MEN1 (menin 1)
- NR4A1 (nuclear receptor subfamily 4 group A member 1)
- PRKCQ (protein kinase C theta)
- RBBP5 (RB binding protein 5, histone lysine methyltransferase complex subunit)
- VIM (vimentin)
